# Familial generalized lipodystrophy

Organism: Homo sapiens
Source: DisGeNET, curated associations
Class: Disease or Syndrome

Associated genes (6):
- BSCL2 (BSCL2 lipid droplet biogenesis associated, seipin): score 0.70; CTD, GENOMICS_ENGLAND; 1 papers
- AGPAT2 (1-acylglycerol-3-phosphate O-acyltransferase 2): score 0.50; CTD; 0 papers
- CAV1 (caveolin 1): score 0.46; ORPHANET; 1 papers
- CAVIN1 (caveolae associated protein 1): score 0.40; ORPHANET; 2 papers
- PPARG (peroxisome proliferator activated receptor gamma): score 0.32; ORPHANET; 1 papers
- FOS (Fos proto-oncogene, AP-1 transcription factor subunit): score 0.31; ORPHANET; 1 papers

UMLS: C0221032
